GO Biological Process Annotations 2015
Organism: Homo sapiens
Source: Harmonizome

DPYD, DPYS, UPB1 (beta-alanine metabolic process; The chemical reactions and pathways involving beta-alanine (3-aminopropanoic acid), an achiral amino acid and an isomer of alanine. It occurs free (e.g. in brain) and in combination (e.g. in pantothenate) but it is not a constituent of proteins. (Gene Ontology, GO_0019482))
ACSM1 (benzoate metabolic process; The chemical reactions and pathways involving benzoate, the anion of benzoic acid (benzenecarboxylic acid), a fungistatic compound widely used as a food preservative; it is conjugated to glycine in the liver and excreted as hippuric acid. (Gene Ontology, GO_0018874))
ACTA2, FOXC2, HES1, NOTCH1, OSR1, PDGFB (renal interstitial fibroblast development; The process whose specific outcome is the progression of a renal interstitial fibroblast over time, from its formation to the mature structure. (Gene Ontology, GO_0072141))
SSBP3 (midbrain-hindbrain boundary initiation; The regionalization process that gives rise to the midbrain-hindbrain boundary. The midbrain-hindbrain domain of the embryonic brain is comprised of the mesencephalic vesicle and the first rhombencephalic vesicle at early somitogenesis stages. An organizing center at the boundary patterns the midbrain and hindbrain primordia of the neural plate. (Gene Ontology, GO_0021547))
C4BPA, C4BPB (regulation of opsonization; Any process that modulates the frequency, rate or extent of opsonization. (Gene Ontology, GO_1903027))
FBXO5, MAD2L1, MAD2L2, USP44 (negative regulation of apc-cdc20 complex activity)
PNPT1, SUPV3L1 (mitochondrial mrna catabolic process; The chemical reactions and pathways resulting in the breakdown of mRNA transcribed from the mitochondrial genome and occurring in the mitochondrion. (Gene Ontology, GO_0000958))
BMPR1A (paraxial mesoderm structural organization; The process that contributes to the act of creating the structural organization of the paraxial mesoderm. This process pertains to the physical shaping of a rudimentary structure. (Gene Ontology, GO_0048352))
FOXJ1 (glomerular parietal epithelial cell development; The process whose specific outcome is the progression of a glomerular parietal epithelial cell over time, from its formation to the mature structure. Glomerular parietal epithelial cells are specialized epithelial cells that form tight junctions as a barrier to protein transport. (Gene Ontology, GO_0072016))
EPB41L5, TCF7L1 (axial mesoderm morphogenesis; The process in which the anatomical structures of the axial mesoderm are generated and organized. (Gene Ontology, GO_0048319))
ACP3, THTPA, TKTL1, TPK1 (thiamine metabolic process; The chemical reactions and pathways involving thiamine (vitamin B1), a water soluble vitamin present in fresh vegetables and meats, especially liver. (Gene Ontology, GO_0006772))
FBP1, GFPT1, GFPT2, PFKL, PFKM, PFKP (fructose 6-phosphate metabolic process; The chemical reactions and pathways involving fructose 6-phosphate, also known as F6P. The D-enantiomer is an important intermediate in glycolysis, gluconeogenesis, and fructose metabolism. (Gene Ontology, GO_0006002))
CYP27A1, CYP27B1, CYP2R1, CYP3A4 (vitamin d biosynthetic process; The chemical reactions and pathways resulting in the formation of vitamin D, any of a group of related, fat-soluble compounds that are derived from delta-5,7 steroids and play a central role in calcium metabolism. Specific forms of vitamin D include calciferol (ergocalciferol; vitamin D2) and cholecalciferol (calciol; vitamin D3). (Gene Ontology, GO_0042368))
USB1 (u6 snrna 3'-end processing; Any process involved in forming the mature 3' end of a U6 snRNA molecule. (Gene Ontology, GO_0034477))
FOXF1, NPHP3, PAX2, TBX18 (ureter development; The process whose specific outcome is the progression of the ureter over time, from its formation to the mature structure. The ureter is a muscular tube that transports urine from the kidney to the urinary bladder or from the Malpighian tubule to the hindgut. (Gene Ontology, GO_0072189))
RAB3A (maintenance of presynaptic active zone structure; The process in which a neuronal cell maintains the organization and the arrangement of proteins at the active zone to ensure the fusion and dock of vesicles and the release of neurotransmitters. (Gene Ontology, GO_0048790))
GJA1, GJA5 (atrial ventricular junction remodeling; The reorganization or renovation of heart tissue that contributes to the maturation of the connection between an atrium and a ventricle. (Gene Ontology, GO_0003294))
ZPR1 (pre-mrna catabolic process; The chemical reactions and pathways resulting in the breakdown of the unspliced pre-mRNA (pre-messenger RNA). (Gene Ontology, GO_1990261))
GPER1, TARDBP, TMEM43, TOR1A, TOR1AIP1, TOR1B (nuclear membrane organization; A process that is carried out at the cellular level which results in the assembly, arrangement of constituent parts, or disassembly of the nuclear inner or outer membrane. (Gene Ontology, GO_0071763))
HRNR, TGM1, TGM3 (external encapsulating structure organization; A process that is carried out at the cellular level which results in the assembly, arrangement of constituent parts, or disassembly of external structures that lie outside the plasma membrane and surround the entire cell. (Gene Ontology, GO_0045229))
PDGFRB, VANGL2 (cell migration involved in kidney development; The orderly movement of a cell from one site to another that will contribute to the progression of the kidney over time, from its formation to the mature organ. (Gene Ontology, GO_0035787))
BAK1, BAX, HMGN1 (post-embryonic eye morphogenesis; The process, occurring after embryonic development, by which the anatomical structures of the eye are generated and organized. The eye is the organ of sight. (Gene Ontology, GO_0048050))
NUFIP1, PIH1D1, ZNHIT6 (small nucleolar ribonucleoprotein complex assembly; The aggregation, arrangement and bonding together of proteins and a snoRNA to form a small nucleolar ribonucleoprotein (snoRNP) complex. (Gene Ontology, GO_0000491))
MYOCD, SCN5A (cardiac ventricle development; The process whose specific outcome is the progression of a cardiac ventricle over time, from its formation to the mature structure. A cardiac ventricle receives blood from a cardiac atrium and pumps it out of the heart. (Gene Ontology, GO_0003231))
SERPINE2, TGM4 (post-mating behavior; The specific behavior of an organism following mating. (Gene Ontology, GO_0045297))
KAT2A, OTX1, OTX2 (metencephalon development; The process whose specific outcome is the progression of the metencephalon over time, from its formation to the mature structure. (Gene Ontology, GO_0022037))
CYP27A1, CYP27B1, CYP2R1, CYP3A4 (vitamin d3 metabolic process; The chemical reactions and pathways involving vitamin D3, (3S,5Z,7E)-9,10-secocholesta-5,7,10(19)-trien-3-ol. (Gene Ontology, GO_0070640))
JAG1 (endocardial cushion cell development; The process whose specific outcome is the progression of an endocardial cushion cell over time, from its formation to the mature state. (Gene Ontology, GO_0061444))
GHR, MME, STAT5A, STAT5B (creatinine metabolic process; The chemical reactions and pathways involving creatinine, 2-amino-1,5-dihydro-1-methyl-4H-imidazol-4-one, an end product of creatine metabolism and a normal constituent of urine. (Gene Ontology, GO_0046449))
ARX, NKX2-1 (globus pallidus development; The progression of the globus pallidus over time from its initial formation until its mature state. The globus pallidus is one of the basal ganglia involved with control of voluntary movement in the brain. (Gene Ontology, GO_0021759))
